positive regulation of cell size
Drosophila melanogaster, Gene Ontology annotations

Any process that increases cell size.

Identifier: GO:0045793
Synonyms: up regulation of cell size; up-regulation of cell size; upregulation of cell size
Parent terms: is a regulation of cell size
Aspect: biological process
Evidence codes: IDA direct assay; IEA electronic annotation; IGI genetic interaction; IMP mutant phenotype; TAS traceable author statement

Genes annotated directly (41):
- Akt (Akt kinase): acts upstream of, IMP PMID:10587646; IMP PMID:10962553; IMP PMID:19216764
- btsz (bitesize): involved in, IMP PMID:14581614
- CG1227 (uncharacterized protein): involved in, IGI with gig PMID:19917724
- chico (chico): involved in, IMP PMID:10399915
- Desat1 (Desaturase 1): involved in, IMP PMID:23608455
- dop (drop out): involved in, IGI with gig PMID:19917724
- drk (downstream of receptor kinase): involved in, IMP PMID:19216764
- Gcn2 (Gcn2): involved in, IGI with gig PMID:19917724
- Girdin (girdin): involved in, IMP PMID:19560458
- hppy (happyhour): involved in, IMP PMID:21267071
- Ilp2 (Insulin-like peptide 2): involved in, IMP PMID:11250149
- InR (Insulin-like receptor): involved in, IMP PMID:11250149
- ksr (kinase suppressor of ras): involved in, IMP PMID:19216764
- lic (licorne): involved in, IGI with gig PMID:19917724; IMP PMID:19917724
- Lst8 (Lst8): involved in, IMP PMID:25999153
- MAPk-Ak2 (MAP kinase activated protein-kinase-2): involved in, IGI with gig PMID:19917724
- Mekk1 (Mekk1): involved in, IGI with gig PMID:19917724; IMP PMID:19917724
- mio (missing oocyte): involved in, IMP (part of positive regulation of TOR signaling) PMID:23723238
- mTor (mechanistic Target of rapamycin): involved in, IMP PMID:17371599; IMP PMID:19216764; IGI with gig PMID:19917724; IMP PMID:19917724
- Myc (Myc): involved in, IMP PMID:23608455; IMP PMID:25999153
- Myt1 (Myt1): involved in, IGI with gig PMID:19917724
- Nipped-B (Nipped-B): involved in, IMP PMID:26544867
- Nup44A (Nucleoporin at 44A): involved in, IMP (part of positive regulation of TOR signaling) PMID:23723238
- p38a (p38a MAP kinase): involved in, IGI with p38b PMID:19917724; IEA
- p38b (p38b MAP kinase): involved in, IGI with p38a PMID:19917724; IMP PMID:19917724; IEA
- Pdk1 (Phosphoinositide-dependent kinase 1): involved in, IGI with gig PMID:19917724; TAS
- Pi3K92E (Phosphatidylinositol 3-kinase 92E): involved in, IGI with Raf PMID:19216764; IDA PMID:21951762; IMP PMID:22555456
- Pvf2 (PDGF- and VEGF-related factor 2): involved in, IGI with Pvf3 PMID:19216764
- Pvf3 (PDGF- and VEGF-related factor 3): involved in, IGI with Pvf2 PMID:19216764
- Pvr (PDGF- and VEGF-receptor related): involved in, IMP PMID:19216764
- raptor (raptor): involved in, IMP PMID:19216764
- Ras85D (Ras oncogene at 85D): involved in, IMP PMID:19216764; IMP PMID:22555456
- Rheb (Ras homolog enriched in brain): involved in, IMP PMID:12766776; IMP PMID:17371599; IMP PMID:19216764; IMP PMID:21951762
- rictor (rapamycin-insensitive companion of Tor): involved in, IMP PMID:25999153
- rl (rolled): involved in, IMP PMID:19216764
- S6k (Ribosomal protein S6 kinase): involved in, IMP PMID:10497130; IMP PMID:12766776; IMP PMID:19216764; IGI with gig PMID:19917724; 2 more
- sNPF (short neuropeptide F precursor): involved in, IMP PMID:18344986
- Sos (Son of sevenless): involved in, IMP PMID:19216764
- Stacl (Stac-like): involved in, IGI with gig PMID:19917724
- Tctp (Translationally controlled tumor protein): involved in, IMP PMID:17301792
- trbl (tribbles): involved in, IMP PMID:25329475
